Organism: Homo sapiens
Source: miEAA, miRTarBase mature

microRNAs (31):
hsa-miR-3910, hsa-miR-135a-5p, hsa-miR-552-5p, hsa-miR-8074, hsa-miR-200a-3p, hsa-miR-4790-5p, hsa-miR-4526, hsa-miR-302c-5p, hsa-miR-101-5p, hsa-miR-4315, hsa-miR-513c-3p, hsa-miR-513a-3p, hsa-miR-4282, hsa-miR-5689, hsa-miR-300, hsa-miR-19b-3p, hsa-miR-3660, hsa-miR-135b-5p, hsa-miR-605-3p, hsa-miR-6882-5p, hsa-miR-889-5p, hsa-miR-4325, hsa-miR-3606-3p, hsa-miR-1183, hsa-miR-5680,
hsa-miR-548c-3p, hsa-miR-3646, hsa-miR-3662, hsa-miR-141-3p, hsa-miR-381-3p, hsa-miR-218-5p

microRNA set: ATXN7L1
